Phenotype: increased circulating lysine level
Species: Mus musculus
Database: Mouse Genome Informatics, Mammalian Phenotype annotations of single-gene genotypes
Description: increase in the amount per unit of blood of lysine (2,6-diaminohexanoic acid), an essential alpha-amino acid used in protein biosynthesis
Identifier: MP:0030718
Synonyms: hyperlysinaemia; hyperlysinemia; lysinaemia; lysinemia
Parent terms: is a increased circulating amino acid level; is a abnormal circulating lysine level; is a increased lysine level

Genes whose perturbation gives this phenotype (1):
- Nadk2 (NAD kinase 2, mitochondrial): Nadk2<tm1a(EUCOMM)Wtsi>/Nadk2<tm1a(EUCOMM)Wtsi> PMID:28923496
